# Pseudogene

Organism: Caenorhabditis elegans
Source: WormCat

Genes (1898):
2RSSE.3, 3R5.2, abt-3, abu-3, AC3.11, AC3.13, AC3.9, AC8.1, AC8.2, AC8.5, AC8.6, AC8.9, acs-23, adbp-2, arl-7, arrd-20, arrd-21, asna-2, asp-11, B0238.13, B0250.11, B0250.12, B0250.3, B0250.4, B0280.6,
B0281.7, B0284.5, B0285.11, B0334.9, B0344.1, B0365.2, B0391.1, B0391.10, B0391.3, B0391.8, B0399.t1, B0399.t10, B0399.t11, B0399.t12, B0399.t13, B0399.t14, B0399.t15, B0399.t16, B0399.t2, B0399.t3, B0399.t4, B0399.t5, B0399.t6, B0399.t7, B0399.t8,
B0399.t9, B0457.3, B0462.1, B0507.15, B0507.17, B0513.11, B0513.12, B0513.6, B0513.7, basl-2, bath-11, bath-12, bath-14, bath-18, bath-22, bath-6, bath-8, BE0003N10.t1, BE0003N10.t2, BE0003N10.t3, BE0003N10.t4, BE0003N10.t5, BE0003N10.t6, BE10.6, btb-1,
btb-15, btb-21, btb-3, C01B4.2, C01B9.3, C01B9.5, C01G10.13, C01G10.19, C01G12.12, C01G6.10, C02G6.1, C04E12.10, C04E12.6, C04F12.6, C04F12.t1, C04G2.12, C04G2.3, C04H5.9, C05B5.10, C05B5.9, C06A1.4, C06B8.11, C06C3.11, C06C3.5, C06C6.1,
C06C6.10, C06C6.6, C06E4.22, C06E4.4, C06G3.4, C06H5.9, C07D8.2, C08A9.11, C08A9.2, C08B6.15, C08E8.7, C08E8.8, C08E8.t1, C08E8.t2, C08F1.13, C08F11.14, C08F11.16, C08F11.18, C08F11.19, C08F11.2, C08F11.6, C08F8.16, C08G5.1, C08G5.3, C08H9.8,
C08H9.9, C09E7.6, C09F9.4, C09F9.7, C09G12.t1, C09G9.9, C10C6.9, C12D8.2, C12D8.3, C12D8.7, C13A2.11, C13A2.2, C13A2.8, C14A6.10, C14A6.14, C14A6.15, C14A6.16, C14A6.9, C14B1.7, C14B4.t1, C14C6.12, C14C6.7, C14E2.t1, C15H7.2, C17A2.6,
C17B7.2, C17C3.14, C17E4.12, C17H1.1, C17H1.12, C17H12.7, C18C4.4, C18D4.10, C18D4.8, C18H2.2, C18H2.3, C18H2.4, C18H9.13, C23H5.4, C23H5.5, C23H5.6, C24B9.18, C24D10.3, C24H12.11, C24H12.12, C24H12.19, C24H12.3, C24H12.7, C24H12.9, C25A1.17,
C25D7.12, C25D7.14, C25D7.2, C25F9.t1, C25F9.t2, C25F9.t3, C25F9.t4, C25F9.t5, C25H3.18, C27A7.2, C27C7.2, C28D4.11, C29A12.2, C29F4.4, C29F7.8, C29G2.2, C29G2.7, C30E1.6, C31A11.12, C31B8.2, C32H11.16, C32H11.7, C33A11.t1, C33A12.16, C33A12.17,
C33A12.18, C33D3.2, C33D9.5, C33D9.9, C33E10.3, C33E10.4, C33E10.7, C33E10.9, C33F10.26, C33G3.t1, C33G3.t3, C34B4.6, C35B1.t1, C35D6.11, C35D6.12, C35D6.5, C36A4.12, C36A4.14, C36C9.t1, C36C9.t3, C38C3.8, C38D9.5, C39H7.2, C40H5.8, C43D7.1,
C43D7.10, C43D7.11, C43D7.12, C43D7.3, C44C11.t1, C44C11.t2, C44H9.2, C44H9.9, C45B11.7, C45E5.3, C45H4.t1, C46C2.4, C46E10.9, C47A10.13, C47A10.t1, C47A10.t2, C47A10.t3, C47A10.t4, C47A10.t5, C47A4.4, C47A4.7, C47E8.10, C47G2.6, C48D1.7, C49C3.2,
C49C3.3, C49F5.12, C49F5.9, C49G7.14, C50A2.t1, C50A2.t2, C50B6.13, C50F4.15, C50H11.17, C51E3.8, C52D10.10, C53C7.5, C53D6.5, C54C8.8, C54E10.1, C54E10.t1, C54E10.t2, C54E10.t3, C54E10.t4, C54E10.t5, C54E10.t6, C54E10.t7, C54F6.16, C54F6.2, C55A1.13,
C55A1.9, C55A6.8, C55H1.1, C56A3.10, C56A3.9, cal-6, cars-2, CE7X_3.1, CE7X_3.2, CE7X_3.4, ceh-85, chil-28, clec-120, clec-131, clec-14, clec-152, clec-154, clec-155, clec-159, clec-16, clec-188, clec-192, clec-201, clec-211, clec-220,
clec-23, clec-235, clec-236, clec-237, clec-253, clec-259, clec-30, clec-46, clec-69, clec-77, col-136, col-66, cTel7X.1, cyp-13A9, cyp-25A5, cyp-29A1, cyp-31A1, cyp-34A3, cyp-35D2, D1005.t1, D1046.t1, D1054.6, D1065.2, D1065.3, D1086.20,
D2023.8, D2024.10, D2096.16, dct-10, drh-2, duo-2, DY3.t1, E01G4.7, E03A3.1, E03A3.10, E03A3.5, E03H12.8, E03H12.9, E03H4.9, E04A4.3, EGAP798.1, F01D4.3, F01D5.4, F01G10.11, F02E9.8, F02H6.1, F02H6.4, F07B7.17, F07B7.18, F07E5.10,
F07G11.6, F07G11.7, F07H5.3, F07H5.4, F07H5.5, F08B4.3, F08D12.5, F09F3.8, F10A3.10, F10A3.16, F10A3.7, F10E7.3, F10G2.11, F10G7.6, F11A3.3, F11A3.4, F11A5.19, F11A6.3, F11D11.13, F11D11.15, F11D11.16, F11D11.17, F11D11.18, F11D11.19, F12A10.2,
F12E12.3, F12F6.8, F13A2.14, F13A2.6, F13E9.20, F13H6.4, F14D7.13, F14D7.15, F14D7.16, F14D7.17, F14D7.4, F14E5.7, F14H3.8, F14H3.9, F15A8.3, F15H10.6, F15H9.7, F15H9.8, F16B4.3, F16F9.t1, F16G10.15, F16H6.11, F17C11.16, F17C8.8, F17E9.14,
F17E9.19, F18A11.6, F18A11.7, F19B2.10, F19B2.12, F19G12.t1, F19H8.t1, F20B10.2, F20E11.5, F20G2.7, F21D9.5, F21D9.6, F21F8.6, F21H7.15, F21H7.16, F21H7.6, F22B8.2, F22B8.4, F22B8.9, F22D3.5, F22D6.14, F22D6.17, F22E5.19, F22G12.8, F22H10.5,
F23A7.6, F23B2.8, F23B2.9, F23C8.1, F23C8.10, F23C8.11, F23C8.2, F23D12.9, F23G4.t1, F23H12.11, F25B4.3, F25C8.1, F25D1.7, F25H9.9, F26D11.4, F26D2.8, F26F2.15, F27B3.7, F27D4.3, F28A10.10, F28A10.2, F28A10.9, F28B1.10, F28B1.11, F28B1.12,
F28B1.3, F28C12.6, F28C12.8, F28E10.16, F28F8.10, F29C12.7, F29C4.3, F29G9.7, F30D4.1, F30F8.t1, F31E8.6, F31E9.10, F31E9.8, F32A11.4, F32A11.5, F33E2.8, F34H10.9, F35C8.9, F35E12.4, F35E2.10, F35E2.11, F35E2.3, F35E2.7, F35E8.15, F35E8.4,
F35F10.10, F35F10.4, F35F11.3, F36A4.9, F36D1.11, F36D3.15, F36D3.7, F36G9.17, F36G9.4, F36H1.13, F36H12.14, F36H12.18, F36H5.15, F36H5.16, F37B4.14, F38A1.16, F38A1.17, F38E11.8, F39E9.1, F39E9.10, F39E9.28, F39E9.7, F39E9.8, F39E9.9, F40D4.14,
F40E3.7, F40F12.8, F40F9.11, F40G12.3, F40H6.6, F40H7.6, F41B5.11, F41D3.12, F41D3.13, F41D3.14, F41D3.15, F42A6.3, F42E8.2, F42G2.t1, F42G8.18, F43C11.5, F43D2.2, F43D2.7, F43E2.12, F43G6.3, F44D12.11, F44D12.12, F44E7.17, F44F1.1, F44F1.5,
F44G3.15, F44G3.16, F44G3.4, F45B8.5, F45D11.1, F45D11.2, F45D11.3, F45D11.4, F45H7.t1, F46A8.1, F46A8.2, F46A8.9, F46B3.19, F46B3.2, F46B3.20, F46B3.22, F46B3.24, F46C3.4, F46C3.5, F46F2.1, F46F2.t1, F46F5.12, F46F5.2, F46F5.3, F46F5.4,
F47C12.11, F47C12.12, F47D2.12, F47G4.8, F47H4.12, F48F5.2, F48G7.15, F49A5.11, F49A5.12, F49B2.4, F49E11.8, F49E11.t1, F49E11.t2, F49F1.13, F49F1.16, F49F1.3, F49F1.8, F49H6.14, F49H6.16, F49H6.6, F52B11.8, F52E1.12, F53A3.5, F53B1.t1, F53B2.1,
F53B2.10, F53B2.7, F53C3.5, F53E10.3, F53E10.8, F53F4.8, F53H1.2, F54B8.17, F54B8.18, F54D12.t1, F54D12.t2, F54D5.16, F54F3.2, F54F7.11, F54G8.6, F55A3.7, F55A4.4, F55B12.11, F55C5.2, F55C5.6, F55C9.12, F55G11.3, F56A4.11, F56A4.6, F56B3.3,
F56C11.t1, F56D12.t1, F56D12.t2, F56D12.t3, F56D12.t4, F56D5.4, F56D5.8, F56D6.16, F56D6.17, F56F11.t1, F56H1.11, F56H11.6, F56H9.7, F57B1.8, F57E7.5, F57E7.6, F57G12.t1, F57G12.t2, F57G8.14, F57G9.6, F58A4.12, F58D12.2, F58E2.1, F58E2.11, F58E2.6,
F58E2.8, F58F6.t1, F58F6.t2, F58F9.10, F58F9.11, F58G1.9, F58H7.11, F59A1.19, F59A1.2, F59A1.t1, F59A1.t2, F59A1.t3, F59A1.t4, F59A1.t5, F59A1.t6, F59A1.t7, F59A1.t8, F59A7.10, F59A7.8, F59B2.11, F59C6.10, F59E12.16, F59H6.2, F59H6.3, fbxa-109,
fbxa-110, fbxa-117, fbxa-121, fbxa-122, fbxa-123, fbxa-124, fbxa-129, fbxa-130, fbxa-146, fbxa-149, fbxa-159, fbxa-161, fbxa-162, fbxa-168, fbxa-173, fbxa-175, fbxa-177, fbxa-178, fbxa-180, fbxa-186, fbxa-187, fbxa-191, fbxa-193, fbxa-195, fbxa-198,
fbxa-200, fbxa-203, fbxa-204, fbxa-205, fbxa-207, fbxa-212, fbxa-217, fbxa-223, fbxa-33, fbxa-34, fbxa-49, fbxa-57, fbxa-58, fbxa-68, fbxa-70, fbxa-8, fbxa-87, fbxa-93, fbxa-97, fbxb-12, fbxb-27, fbxb-28, fbxb-4, fbxb-80, fbxb-86,
fbxb-94, fbxc-16, fbxc-35, fbxc-41, fbxc-46, fbxc-57, fbxc-6, fpn-1.3, gadr-1, gln-4, got-1.1, got-1.3, grd-17, grl-32, gyg-3, H03G16.3, H06I04.t1, H06O01.4, H10D12.2, H10D18.6, H11E01.t1, H12D21.16, H12I19.8, H12I19.9, H15N14.3,
H15N14.4, H16D19.4, H16D19.5, H16D19.6, H16D19.7, H17B01.t1, H17B01.t2, H17B01.t3, H17B01.t4, H24D24.3, H25K10.141, H28G03.5, H31G24.2, hpo-37, hpo-41, hpo-42, hsf-2, hsp-2, irld-10, irld-16, irld-31, irld-41, irld-43, irld-46, irld-58,
K01A2.3, K01D12.3, K01G12.4, K02E11.8, K02E11.9, K02E2.10, K02E2.5, K02E2.9, K02E7.5, K02E7.6, K02E7.8, K02E7.t1, K02H11.8, K03D3.14, K03D7.3, K03D7.8, K03D7.9, K03H1.8, K04A8.10, K04A8.2, K04D7.7, K04F1.1, K05D4.1, K05D4.5, K05F6.15,
K05F6.16, K06A4.8, K06B4.14, K06B4.16, K06B4.17, K06B4.3, K06B9.2, K06B9.4, K06C4.27, K06H6.6, K07A1.14, K07D4.1, K07E8.1, K07E8.15, K07E8.2, K07E8.4, K07E8.8, K08B12.4, K08B4.5, K08C9.8, K08D10.15, K08D10.18, K08D10.5, K08D10.9, K08D8.8,
K08D9.5, K08E5.4, K08E7.10, K08F11.6, K08F4.13, K08G2.14, K08G2.16, K08H10.11, K08H10.5, K09C6.6, K09D9.11, K09D9.12, K09E3.4, K10B2.t1, K10C9.9, K10F12.1, K10G4.11, K10G4.13, K10G4.4, K12B6.8, kin-31, klp-10, lips-14, lips-16, LLC1.121,
lrg-1, M01D7.1, M01E5.1, M01G12.11, M01G12.8, M02F4.9, M03D4.5, M04B2.8, M04F3.6, M05D6.10, M116.2, M117.7, M117.8, M142.3, M151.9, M162.12, M162.13, M162.14, M162.6, M162.9, math-11, math-12, math-30, math-32, math-35,
math-43, math-47, mboa-5, miro-2, miro-3, msh-4, msp-37, msp-42, msp-52, msp-71, nas-40, nep-14, nhr-144, nhr-151, nhr-191, nhr-194, nhr-200, nhr-215, nhr-220, nhr-240, nhr-250, nhr-266, nhr-278, nhr-287, nhr-75,
nhr-83, nspa-11, nspa-12, nspc-11, nspc-8, nspd-11, nspd-12, oac-18, oac-33, oac-47, oac-60, pals-36, pgp-15, plg-1, pqbp-1.2, prg-2, puf-10, puf-4, R02C2.8, R03D7.3, R03H4.8, R04B3.t1, R04B3.t2, R04B5.10, R05A10.10,
R05A10.5, R06B10.1, R07B5.1, R07B5.10, R07B5.2, R07C12.2, R07C12.4, R07C3.16, R08A2.6, R08A2.8, R08H2.15, R08H2.16, R08H2.8, R09B3.6, R09D1.4, R09D1.9, R09E10.9, R102.7, R105.4, R10E8.4, R10E8.7, R119.1, R11G11.3, R11H6.6, R11H6.7,
R12C12.8, R12G8.t2, R13.5, R13.6, R13D11.11, R13D7.5, R13H7.3, R148.t2, R148.t3, R148.t4, rac-3, rmd-4, rmd-5, rrn-3.56, sams-2, scl-16, scl-4, sdz-29, sdz-3, skr-11, sls-2.19, snf-4, snf-8, sra-15, sra-16,
sra-19, sra-5, srab-15, srab-19, srab-27, srab-5, srb-10, srb-14, srb-4, srb-9, srbc-15, srbc-18, srbc-28, srbc-35, srbc-4, srbc-46, srbc-47, srbc-52, srbc-53, srbc-69, srbc-72, srbc-73, srbc-74, srbc-80, srd-14,
srd-22, srd-24, srd-37, srd-52, srd-6, srd-62, srd-76, sre-17, sre-25, srg-18, srg-19, srg-35, srg-43, srg-49, srg-52, srg-63, srh-101, srh-103, srh-106, srh-107, srh-108, srh-110, srh-114, srh-117, srh-12,
srh-121, srh-126, srh-13, srh-144, srh-150, srh-151, srh-152, srh-153, srh-155, srh-156, srh-157, srh-158, srh-160, srh-161, srh-162, srh-163, srh-164, srh-165, srh-168, srh-175, srh-188, srh-189, srh-191, srh-198, srh-202,
srh-210, srh-221, srh-224, srh-230, srh-238, srh-249, srh-253, srh-254, srh-256, srh-259, srh-260, srh-261, srh-262, srh-263, srh-267, srh-278, srh-280, srh-29, srh-294, srh-302, srh-306, srh-307, srh-43, srh-53, srh-54,
srh-6, srh-64, srh-65, srh-66, srh-77, srh-81, srh-84, srh-86, srh-9, srh-90, srh-91, srh-93, srh-96, sri-22, sri-23, sri-3, sri-35, sri-41, sri-44, sri-49, sri-52, sri-55, sri-56, sri-58, sri-59,
sri-64, sri-68, sri-75, sri-76, sri-8, srj-12, srj-16, srj-17, srj-34, srj-35, srj-51, srp-10, srp-5, srp-9, srr-5, srsx-20, srsx-23, srsx-4, srt-10, srt-21, srt-25, srt-26, srt-46, srt-51, srt-57,
srt-60, srt-66, srt-71, srt-72, srt-9, sru-10, sru-14, sru-32, sru-33, sru-34, sru-41, sru-43, sru-46, sru-5, srv-18, srv-20, srv-23, srv-35, srv-36, srw-104, srw-105, srw-106, srw-110, srw-114, srw-116,
srw-125, srw-126, srw-128, srw-131, srw-132, srw-18, srw-25, srw-27, srw-28, srw-30, srw-37, srw-45, srw-46, srw-47, srw-49, srw-5, srw-50, srw-52, srw-58, srw-64, srw-65, srw-70, srw-74, srw-75, srw-78,
srw-80, srw-81, srw-92, srw-93, srw-96, srx-100, srx-103, srx-106, srx-107, srx-109, srx-11, srx-123, srx-124, srx-126, srx-127, srx-132, srx-138, srx-15, srx-25, srx-27, srx-30, srx-35, srx-37, srx-49, srx-52,
srx-53, srx-55, srx-57, srx-61, srx-69, srx-70, srx-71, srx-72, srx-75, srx-79, srx-81, srx-83, srx-89, srx-91, srx-94, srx-99, srxa-17, srxa-3, srz-17, srz-2, srz-21, srz-22, srz-26, srz-27, srz-28,
srz-30, srz-33, srz-34, srz-35, srz-36, srz-39, srz-40, srz-41, srz-43, srz-45, srz-46, srz-49, srz-50, srz-51, srz-52, srz-53, srz-55, srz-57, srz-65, srz-68, srz-7, srz-73, srz-76, srz-77, srz-80,
srz-81, srz-84, srz-86, srz-87, srz-88, srz-89, srz-92, srz-93, srz-98, sss-2, str-11, str-117, str-128, str-133, str-137, str-147, str-179, str-183, str-21, str-210, str-212, str-213, str-216, str-219, str-22,
str-223, str-224, str-239, str-24, str-242, str-259, str-266, str-29, str-34, str-42, str-49, str-50, str-51, str-53, str-54, str-58, str-70, T01B7.1, T01G1.t1, T01G1.t2, T01H10.4, T02C12.4, T02G5.11, T02G5.4, T02G6.10,
T02H6.12, T03D3.10, T03D3.13, T03D3.7, T03D3.8, T03D3.9, T03E6.10, T03E6.11, T03E6.12, T03E6.2, T03F6.8, T04A11.14, T04B2.1, T04B8.2, T04B8.6, T05A6.5, T05B11.5, T05B4.4, T05C7.6, T05E11.7, T05G11.9, T05H4.8, T05H4.t1, T05H4.t2, T06A1.6,
T06C12.17, T06G6.11, T06G6.8, T07C12.4, T07D10.10, T07D10.8, T07D3.3, T07D3.5, T07D3.6, T07G12.14, T07G12.8, T08A9.6, T08B2.t1, T08B6.2, T08D2.2, T08D2.3, T08D2.9, T08G3.14, T08G3.4, T08G3.7, T08G5.13, T08G5.14, T08G5.16, T08G5.4, T08G5.8,
T08G5.9, T09E11.11, T09F5.13, T09F5.17, T09F5.4, T10B5.2, T10C6.2, T10C6.9, T10H4.1, T11A5.8, T11B7.6, T11F8.2, T11F9.13, T11F9.19, T11G6.7, T12A7.7, T12B5.9, T13B5.t1, T13F2.9, T13F3.9, T15B7.10, T18H9.11, T19C4.10, T19C9.11, T19C9.6,
T19C9.9, T19H5.5, T20D4.13, T20D4.17, T20D4.20, T20D4.8, T20D4.9, T20F10.8, T20F7.5, T20G5.15, T21H8.t1, T23D5.13, T23D5.14, T23D5.15, T23D5.16, T23D5.5, T23E1.2, T23F1.2, T23F1.3, T23F4.1, T23F4.5, T23F6.7, T24D5.11, T24E12.7, T25D1.t1,
T26E3.11, T26E3.12, T26E4.5, T26F2.2, T26F2.4, T26F2.5, T26G10.6, T26G10.7, T26H2.10, T26H2.11, T26H2.12, T26H5.6, T27C4.5, T27C5.15, T27C5.16, T27C5.17, T27C5.6, T27E7.10, T27E7.11, T27E7.12, T28A11.5, T28A11.6, T28B4.2, T28B4.t2, T28C12.5,
T28F3.7, tag-348, thn-7, thn-8, trpl-1, ttr-4, VC27A7L.1, ver-2, vps-32.2, VW02B12L.t1, VW02B12L.t2, VY10G11R.2, VY10G11R.3, VY10G11R.4, W01A8.10, W01A8.7, W01B6.10, W01B6.11, W01G7.2, W01H2.t1, W02A11.6, W02A11.t1, W02A2.4, W02D7.1, W02F12.1,
W02H3.2, W03B1.1, W03D2.11, W03D2.6, W03D8.10, W03F8.2, W03F9.3, W03F9.8, W03H1.t1, W04B5.1, W04E12.10, W04G3.17, W04G5.12, W04G5.13, W05B2.3, W05H12.3, W05H5.10, W06D12.t1, W06D12.t2, W06G6.16, W06H8.4, W08A12.5, W08D2.9, W08F4.20, W09C5.3,
W09C5.9, W09G12.3, W10D9.2, W10G11.8, wago-2, wee-1.2, wht-9, Y102A5C.11, Y102A5C.30, Y102A5C.35, Y102A5C.37, Y102A5C.38, Y102A5C.41, Y102A5C.42, Y102A5C.43, Y102A5C.5, Y102A5C.6, Y104H12A.t2, Y105C5A.1271, Y105C5A.14, Y105C5A.19, Y105C5A.2, Y105C5A.20, Y105C5A.21, Y105C5A.25,
Y105C5A.28, Y105C5A.30, Y105C5A.31, Y105C5B.23, Y105C5B.30, Y105C5B.7, Y105E8A.34, Y105E8B.10, Y106G6D.t1, Y106G6E.2, Y106G6E.3, Y106G6G.7, Y106G6H.10, Y111B2A.25, Y113G7A.2, Y113G7A.t1, Y113G7A.t2, Y113G7A.t3, Y113G7A.t4, Y113G7A.t5, Y113G7B.14, Y113G7B.26, Y113G7B.t2, Y116A8A.10, Y116A8C.1,
Y116A8C.199, Y116A8C.51, Y116A8C.52, Y116A8C.7, Y116A8C.8, Y116F11A.4, Y116F11B.10, Y116F11B.11, Y11D7A.1, Y11D7A.16, Y13C8A.4, Y17D7B.5, Y17D7B.7, Y17D7B.9, Y17D7C.3, Y17D7C.4, Y17D7C.5, Y17G9A.91, Y18D10A.27, Y18D10A.30, Y19D10A.10, Y19D10A.18, Y19D10B.1, Y19D10B.4, Y20C6A.3,
Y22D7AL.t1, Y22D7AL.t2, Y22D7AL.t5, Y22D7AL.t6, Y22D7AR.12, Y22D7AR.t1, Y23H5B.2, Y23H5B.7, Y24F12A.3, Y24F12A.4, Y26D4A.15, Y26D4A.16, Y26D4A.18, Y26D4A.19, Y26D4A.22, Y26G10.3, Y26G10.t1, Y26G10.t2, Y26G10.t3, Y2H9A.5, Y32B12A.4, Y32B12B.t1, Y32B12B.t2, Y32B12C.5, Y32F6A.6,
Y32G9A.13, Y34B4A.t1, Y35H6.3, Y37A1B.18, Y37B11A.8, Y37E11AL.4, Y37E11B.9, Y37E11B.t1, Y37E11B.t2, Y37F4.t1, Y37F4.t2, Y37H2A.16, Y37H2B.1, Y37H2C.1, Y37H2C.5, Y37H9A.4, Y38E10A.t2, Y38E10A.t3, Y38F2AL.6, Y38H6A.4, Y38H6C.7, Y38H8A.8, Y39A1A.25, Y39A3B.t1, Y39B6A.18,
Y39B6A.21, Y39B6A.31, Y39B6A.49, Y39B6A.t1, Y39B6A.t2, Y39B6A.t3, Y39B6A.t4, Y39B6A.t5, Y39B6A.t6, Y39B6A.t7, Y39B6A.t8, Y39C12A.10, Y39C12A.2, Y39E4B.14, Y39F10A.2, Y39F10A.5, Y39G8B.8, Y40A1A.1, Y40B10A.4, Y40H7A.14, Y40H7A.147, Y40H7A.15, Y40H7A.7, Y40H7A.9, Y41C4A.1,
Y41D4B.18, Y41E3.20, Y41E3.21, Y41E3.466, Y41E3.5, Y42A5A.6, Y43B11AL.5, Y43D4A.10, Y43D4A.7, Y43D4A.8, Y43F11A.6, Y43F8A.t1, Y43F8B.21, Y43F8B.6, Y43F8B.8, Y43F8C.24, Y43F8C.t1, Y43F8C.t2, Y43F8C.t3, Y43F8C.t4, Y43F8C.t5, Y43F8C.t6, Y43F8C.t7, Y43F8C.t8, Y43F8C.t9,
Y45F10B.15, Y45F10B.17, Y45F10B.18, Y45F10B.2, Y45F10C.21, Y45F3A.6, Y45G12C.11, Y46C8AL.12, Y46G5A.37, Y46G5A.41, Y46G5A.42, Y46G5A.43, Y46G5A.6, Y46H3C.4, Y46H3C.6, Y47C4A.t1, Y47C4A.t2, Y47D3A.5, Y47H10A.6, Y47H9C.14, Y48A6C.1, Y48A6C.2, Y48B6A.16, Y48G1A.7, Y48G1BL.5,
Y48G1BM.2, Y48G1BM.8, Y49E10.26, Y49E10.5, Y49E10.7, Y49E10.8, Y4C6A.1, Y4C6A.68, Y4C6B.t3, Y50D4A.12, Y50D4A.3, Y50D4B.10, Y50D4B.7, Y50D4B.9, Y50D4C.2, Y50E8A.14, Y50E8A.18, Y50E8A.19, Y50E8A.8, Y51A2A.14, Y51A2A.15, Y51A2A.17, Y51A2A.18, Y51A2A.2, Y51A2A.3,
Y51A2B.10, Y51A2B.11, Y51A2B.t2, Y51A2D.23, Y51B9A.10, Y51B9A.2, Y51B9A.t1, Y51H4A.18, Y51H4A.19, Y51H4A.20, Y51H4A.33, Y51H4A.t1, Y51H4A.t7, Y52B11A.14, Y52D5A.1, Y53C10A.1, Y53F4B.38, Y53F4B.40, Y53F4B.44, Y53F4B.46, Y53F4B.6, Y53F4B.63, Y53F4B.8, Y53G8B.3, Y53G8B.t1,
Y53G8B.t3, Y53G8B.t4, Y53G8B.t5, Y53G8B.t6, Y53G8B.t7, Y53G8B.t8, Y53G8B.t9, Y53H1A.6, Y54E2A.13, Y54E5B.5, Y54G2A.20, Y54G2A.21, Y54G2A.24, Y54G2A.42, Y54H5A.5, Y55F3C.13, Y55F3C.17, Y57A10A.37, Y57A10A.6, Y57A10C.12, Y57E12AL.3, Y57G11B.4, Y57G11C.1133, Y57G11C.18, Y57G11C.21,
Y57G11C.26, Y57G11C.29, Y57G11C.54, Y57G11C.57, Y57G7A.8, Y59A8A.6, Y59A8A.7, Y59A8B.t1, Y59A8B.t2, Y59A8B.t4, Y59A8B.t5, Y59A8B.t6, Y59E1B.t1, Y59E9AL.5, Y59E9AR.10, Y59H11AR.6, Y5F2A.3, Y60A3A.11, Y60A3A.17, Y60A3A.28, Y60A3A.t1, Y60A3A.t2, Y60A9.2, Y60A9A.3, Y60C6A.t1,
Y61A9LA.5, Y61B8A.3, Y61B8B.2, Y64G10A.12, Y64G10A.13, Y64G10A.9, Y64H9A.1, Y66A7A.t1, Y67A10A.13, Y67D2.t1, Y67D2.t2, Y67D2.t3, Y67D2.t4, Y67D8C.23, Y67H2A.9, Y68A4A.12, Y68A4A.5, Y68A4A.8, Y69A2AR.11, Y69A2AR.14, Y69A2AR.8, Y69A2AR.t1, Y69A2AR.t3, Y69H2.16, Y69H2.18,
Y69H2.t1, Y6B3B.2, Y6D1A.3, Y6G8.10, Y6G8.11, Y6G8.12, Y6G8.13, Y6G8.9, Y70C5C.8, Y70G10A.1, Y71A12B.13, Y71A12B.14, Y71A12B.18, Y71A12B.19, Y71A12B.21, Y71A12C.3, Y71G12B.28, Y73B3A.17, Y73B3A.2, Y73B3A.21, Y73B3A.3, Y73B3A.9, Y73B3A.t1, Y73B3B.5, Y73B6A.2,
Y73B6A.6, Y73B6BL.28, Y73B6BL.45, Y73E7A.5, Y73F8A.1173, Y73F8A.33, Y73F8A.37, Y73F8A.39, Y73F8A.4, Y74C9A.9, Y75B12A.1, Y75B12B.14, Y75B8A.41, Y76A2B.t1, Y76A2B.t2, Y77E11A.22, Y77E11A.t1, Y77E11A.t2, Y77E11A.t3, Y7A5A.11, Y7A5A.21, Y7A9C.10, Y7A9C.11, Y7A9C.12, Y7A9C.13,
Y7A9C.2, Y80D3A.11, Y80D3A.t1, Y80D4G.1, Y82E9BL.9, Y92H12BR.4, Y94A7B.12, Y94H6A.t1, Y95D11A.2, Y9C9A.112, Y9C9A.17, ZC123.t1, ZC132.2, ZC132.8, ZC15.4, ZC196.1, ZC239.1, ZC317.1, ZC455.13, ZC47.11, ZC47.8, ZC477.10, ZC513.7, ZC84.5, ZK1010.6,
ZK1025.1, ZK1025.5, ZK1037.12, ZK1037.2, ZK1055.5, ZK1225.10, ZK1225.12, ZK1225.7, ZK1225.9, ZK1236.8, ZK1251.5, ZK1320.14, ZK185.10, ZK218.14, ZK218.15, ZK218.8, ZK218.9, ZK228.11, ZK228.12, ZK228.t1, ZK250.10, ZK250.15, ZK262.12, ZK262.14, ZK262.15,
ZK354.18, ZK380.3, ZK380.t2, ZK381.63, ZK488.3, ZK546.3, ZK546.7, ZK593.9, ZK637.18, ZK637.6, ZK666.13, ZK673.12, ZK678.t4, ZK697.17, ZK697.18, ZK697.3, ZK783.3, ZK795.6, ZK829.12, ZK892.8, ZK896.3, ZK938.8, ZK994.1
